AVE(WBbt:0006819)
Caenorhabditis elegans, WormEnrichr library Anatomic Associations WormBase 2018

Set type: genes associated with an anatomical structure

Genes (29):
- acc-1 (Acetylcholine-gated chloride channel subunit acc-1;Ligand-gated ion channel 50)
- ace-2 (Carboxylic ester hydrolase)
- add-1 (Adducin-related protein 1;Class II aldolase/adducin N-terminal domain-containing protein)
- ast-1 (Transcription factor ast-1)
- cam-1 (Tyrosine-protein kinase receptor cam-1)
- cho-1 (High-affinity choline transporter 1)
- fax-1 (Nuclear hormone receptor family member fax-1)
- flp-1 (SQPNFLRF-amide)
- frpr-4 (G-protein coupled receptors family 1 profile domain-containing protein)
- glr-1 (Glutamate receptor 1)
- glr-2 (Glutamate receptor 2)
- grk-2 (G protein-coupled receptor kinase 2)
- grld-1 (RRM domain-containing protein)
- kel-8 (BACK domain-containing protein;BTB domain-containing protein;Kelch-like protein 8)
- lin-11 (Protein lin-11)
- magi-1 (Guanylate kinase;Membrane-associated guanylate kinase, WW and PDZ domain-containing protein 2;PDZ domain-containing protein)
- msi-1 (RNA-binding protein Musashi homolog 1)
- ncam-1 (NCAM (neural cell adhesion molecule) homolog)
- ncs-1 (Neuronal calcium sensor 1)
- nmr-1 (LITAF domain-containing protein)
- rig-1 (neuRonal IGCAM)
- rig-6 (Contactin rig-6)
- ser-1 (G-protein coupled receptors family 1 profile domain-containing protein)
- tax-6 (Serine/threonine-protein phosphatase 2B catalytic subunit)
- tor-2 (Torsin)
- unc-17 (Vesicular acetylcholine transporter unc-17)
- unc-3 (Transcription factor unc-3)
- unc-42 (Homeobox protein unc-42)
- wrk-1 (Ig-like domain-containing protein)
